DNA damage response, signal transduction resulting in transcription
Xenopus tropicalis, Gene Ontology annotations

A cascade of processes initiated in response to the detection of DNA damage, and resulting in the induction of transcription.

Identifier: GO:0042772
Parent terms: is a signal transduction in response to DNA damage
Aspect: biological process
Evidence codes: ISS sequence or structural similarity

Genes annotated directly (1):
- mad2l2 (mitotic arrest deficient 2 like 2): acts upstream of or within, ISS
